Set: TG(22:5(4Z,7Z,10Z,13Z,16Z)/16:1(9Z)/20:4(8Z,11Z,14Z,17Z))
Species: Homo sapiens
Database: Harmonizome dataset HMDB Metabolites of Enzymes
Link: http://www.hmdb.ca/metabolites/HMDB54976
Set type: metabolite
Association: protein-metabolite associations by manual literature curation
Measurement: association by literature curation

Genes (34):
- LIPC (lipase C, hepatic type)
- DGAT1 (diacylglycerol O-acyltransferase 1)
- LIPG (lipase G, endothelial type)
- CD36 (CD36 molecule (CD36 blood group))
- MOGAT2 (monoacylglycerol O-acyltransferase 2)
- PNPLA3 (patatin like domain 3, 1-acylglycerol-3-phosphate O-acyltransferase)
- CES1 (carboxylesterase 1)
- APOC3 (apolipoprotein C3)
- PNLIPRP1 (pancreatic lipase related protein 1)
- MOGAT1 (monoacylglycerol O-acyltransferase 1)
- PLB1 (phospholipase B1)
- PNPLA4 (patatin like domain 4, phospholipase and triacylglycerol lipase)
- PNLIP (pancreatic lipase)
- CPT1A (carnitine palmitoyltransferase 1A)
- LIPF (lipase F, gastric type)
- MGLL (monoglyceride lipase)
- DGAT2 (diacylglycerol O-acyltransferase 2)
- CPT1B (carnitine palmitoyltransferase 1B)
- LPL (lipoprotein lipase)
- MOGAT3 (monoacylglycerol O-acyltransferase 3)
- APOA4 (apolipoprotein A4)
- APOB (apolipoprotein B)
- APOA5 (apolipoprotein A5)
- APOA1 (apolipoprotein A1)
- P4HB (prolyl 4-hydroxylase subunit beta)
- MTTP (microsomal triglyceride transfer protein)
- CETP (cholesteryl ester transfer protein)
- SLC27A1 (solute carrier family 27 member 1)
- APOE (apolipoprotein E)
- PNLIPRP2 (pancreatic lipase related protein 2 (gene/pseudogene))
- LIPA (lipase A, lysosomal acid type)
- CEL (carboxyl ester lipase)
- LIPE (lipase E, hormone sensitive type)
- CPT2 (carnitine palmitoyltransferase 2)
